radial spoke head 3
Homo sapiens, Gene Ontology annotations

The portion of the radial spoke 3 that is orthogonal to the elongated stalk and which projects towards the central pair of microtubules within the ciliary axoneme.

Identifier: GO:0120338
Synonyms: radial spokehead 3
Parent terms: is a radial spoke head; part of radial spoke 3
Aspect: cellular component
Evidence codes: IEA electronic annotation

Genes annotated directly (3):
- RSPH1 (radial spoke head component 1): part of, IEA
- RSPH4A (radial spoke head component 4A): part of, IEA
- RSPH9 (radial spoke head component 9): part of, IEA
